Mouse Motor Cortex-subclass-Sst+ Chodl+ GABAergic Neuron
Mus musculus, Enrichr library Azimuth 2023

Set type: marker genes of a cell type
Resource: https://azimuth.hubmapconsortium.org/

Genes (9):
- 9330158H04Rik (RIKEN cDNA 9330158H04 gene)
- Bace2 (beta-site APP-cleaving enzyme 2)
- Chodl (chondrolectin)
- Crhbp (corticotropin releasing hormone binding protein)
- Fndc1 (fibronectin type III domain containing 1)
- Gabrg1 (gamma-aminobutyric acid type A receptor subunit gamma 1)
- Ndst4 (N-deacetylase/N-sulfotransferase (heparin glucosaminyl) 4)
- Stac (src homology three (SH3) and cysteine rich domain)
- Tacr1 (tachykinin receptor 1)
